# MP_ABNORMAL_PULMONARY_ELASTIC_FIBER_MORPHOLOGY

Organism: Mus musculus
Source: MSigDB 2026.2.Mm, Mammalian Phenotype Ontology

any structural anomaly of a slender connective tissue fiber in pulmonary tissue characterized by great elasticity

Members (17):
- Sftpc (surfactant associated protein C)
- Fgf10 (fibroblast growth factor 10)
- Mmp14 (matrix metallopeptidase 14 (membrane-inserted))
- Cela1 (chymotrypsin-like elastase family, member 1)
- Lox (lysyl oxidase)
- Ctsa (cathepsin A)
- Itga8 (integrin alpha 8)
- Fut8 (fucosyltransferase 8)
- Ltbp4 (latent transforming growth factor beta binding protein 4)
- Slc2a10 (solute carrier family 2 (facilitated glucose transporter), member 10)
- Hoxa5 (homeobox A5)
- Cav1 (caveolin 1, caveolae protein)
- Sftpd (surfactant associated protein D)
- Efemp2 (epidermal growth factor-containing fibulin-like extracellular matrix protein 2)
- Pdgfa (platelet derived growth factor, alpha)
- Tgfb3 (transforming growth factor, beta 3)
- Tlr4 (toll-like receptor 4)

Exact source: MP:0003209
